MP_DECREASED_HEPATIC_GLUCOSE_PRODUCTION
Mus musculus, MSigDB 2026.2.Mm, Mammalian Phenotype Ontology

decreased production of glucose in the liver

Exact source: MP:0020103

Members (6):
- Crtc2 (CREB regulated transcription coactivator 2)
- C2cd5 (C2 calcium-dependent domain containing 5)
- Foxa3 (forkhead box A3)
- Or4m1 (olfactory receptor family 4 subfamily M member 1)
- Gls2 (glutaminase 2 (liver, mitochondrial))
- Pygl (liver glycogen phosphorylase)
